endogenous synaptic events variant
Caenorhabditis elegans, WormBase phenotype annotations

Any variation in the currents observed in the absence of presynaptic action potentials and that are elicited by fusion of a single endogenous vesicle of transmitter compared to control.

Identifier: WBPhenotype:0001318
Parent terms: is a current measurement variant
Child terms with annotated genes: endogenous synaptic event frequency reduced (9); endogenous synaptic amplitude variant (4)

Genes whose perturbation gives this phenotype (1):
- goa-1 (Guanine nucleotide-binding protein G(o) subunit alpha): (allele) WBPaper00031872

Further genes annotated to more specific terms (10):
apa-2 dbl-1 npr-1 rab-3 sek-1 syd-2 syd-9 unc-43 unc-55 unc-77
